Risperidone
Homo sapiens, Harmonizome dataset CTD Gene-Chemical Interactions

A member of the class of pyridopyrimidines that is 2-methyl-6,7,8,9-tetrahydropyrido[1,2-a]pyrimidin-4-one carrying an additional 2-[4-(6-fluoro-1,2-benzoxazol-3-yl)piperidin-1-yl]ethyl group at position 2. (Chemical Entities of Biological Interest Ontology, CHEBI_8871)

Link: http://ctdbase.org/detail.go?type=chem&acc=D018967
Set type: chemical
Association: gene-chemical associations by manual literature curation
Measurement: association by literature curation

Genes (42):
ABCB1, ABCG2, BDNF, CAMK2A, CAMK4, CAMKK1, CAMKK2, CASP3, CASP7, CEBPA, CTNNB1, CYP2D6, CYP3A4, CYP3A5, DRD2, DRD3, DVL3, EGR1, EGR2, FSHB, GSK3A, GSK3B, HTR1A, HTR2A, HTR2C,
HTR6, HTR7, INHA, INHBB, INS, KCNH2, MAOA, NR1I2, PPARG, PPP3CA, PRL, S100B, SLC17A6, SNAP25, SOD1, SREBF1, TH
